congenital nystagmus 1
Danio rerio, Alliance of Genome Resources disease annotations

A congenital nystagmus that has material basis in mutation in the FRMD7 gene (FERM domain-containing-7) on chromosome Xq26.

Identifier: DOID:0111790
Synonyms: congenital motor nystagmus; congenital motor nystagmus 1; FRMD7-related condition; FRMD7-RELATED DISORDERS; FRMD7-related infantile nystagmus; NYS1
Parent terms: is a X-linked recessive disease; is a congenital nystagmus
Evidence codes: IEA electronic annotation

Associated genes (1):
- frmd7 (FERM domain containing 7): implicated via orthology, IEA based on FRMD7 (Hsa), Frmd7 (Mmu)
